Organism: Homo sapiens
Source: miEAA, miRWalk GO mature

microRNAs (16):
- hsa-miR-101-3p
- hsa-miR-124-3p
- hsa-miR-142-3p
- hsa-miR-145-5p
- hsa-miR-148b-3p
- hsa-miR-16-5p
- hsa-miR-192-5p
- hsa-miR-204-5p
- hsa-miR-215-5p
- hsa-miR-26b-5p
- hsa-mir-31
- hsa-miR-31-5p
- hsa-miR-335-5p
- hsa-miR-34a-5p
- hsa-miR-940
- hsa-miR-98-5p

microRNA set: GO0007199 g protein coupled receptor signaling pathway coupled to cgmp nucleotide second messenger
